HOXA4 (homeobox A4)
Homo sapiens, ChEA3 tissue library, pancreas

Content: genes co-expressed with the factor in samples of this tissue

Co-expressed genes (300):
IGFBP2, HOXA5, HOXA1, GFRA1, ANKRD66, CFAP77, CYP26B1, UBD, C1QL2, CLIC6, OR2I1, MAP3K19, CRISPLD1, IGF2, FRZB, CBLIF, SAT1, TLCD4, FOXJ1, SLC17A8, NEFL, HOXB1, CLIC5, CD177, BCAM,
IGDCC3, DRC1, MAF, GSTA3, HABP2, AKAP14, LRAT, CPZ, ARHGAP42P2, SOX3, CIMAP3, MOXD1, SOX21, DBX1, SYNPR, CFAP126, HOXD1, PRM1, HOXA3, SERPINF1, MARCKS, HS6ST2, RARB, NRXN3, GLB1,
PCDH19, NR2F6, CIMIP2B, HOXD4, AC009336.19, GATA4, SOX2, FIGNL2, HOXD3, HES5, TEX26, NEUROD4, CST5, HOXC4, GPC4, MSI1, HES1, VANGL2, ISX, DYNLT5, FAM181A, WDR38, C2orf69P3, CTXN1, SPAG6,
F8A2, ZFP36L2, DMRT3, LRRC73, PPP1R3B, PDE11A, RHOU, RBM46, WFDC2, SBK1, SLC15A2, CADM4, CTD-2313D3.1, UNCX, ECE1, CNGA4, TUBB2B, DPYSL5, DSC2, CFAP100, ARMC3, AC104131.1, BMP3, ABHD17AP6, GRIN3B,
AGR3, SLC26A3, AMBP, HOXC5, DNM1P50, AC115115.4, PLCL1, POU3F4, POU3F2, PRR5-ARHGAP8, ITM2A, KRT8P36, IER5L, AC138647.1, VIPR2, ZNF474, SPMIP6, LRCH2, CASK, FAM171A2, ANKRD53, TMEM47, RBPMS, FZD2, TEKT2,
ARID3A, TMEM178A, SP8, STOML3, GALNT16, ITIH1, LTB, ZMYM3, PPP6R2P1, RP5-961K14.1, NUAK2, HNRNPA0, FTH1P19, FRAT1, SOX1, HOXA2, ADGRL3, GDF3, RPRM, MKRN4P, AUTS2, SHROOM2, FREM2, EBF4, ARSLP1,
PRKG2, RAD1P2, LRRC4B, P2RX4, LLGL1, MYCL, PLPPR3, FOXA1, GALM, FAM216B, LL22NC03-24A12.9, SALL1, ZBBX, NPY5R, CTD-2410N18.5, ZFP36L1, PRMT2IP, WDR86, DIO1, RPRML, DCAF12L1, IL23A, CCDC60, IRF2BPL, POU3F3,
RIMS4, NHLH1, RP11-104C4.4, PCDHB5, BAALC, NRARP, SOX11, TRNP1, CDKN2B, TSPAN18, RFX4, DSG2, MEX3D, KDM6B, RASSF9, LRRN1, LHFPL1, AC096582.8, CFAP45, EMID1, GDF15, CFAP52, ART5, TMEFF1, LAMA1,
MID1IP1, ZNF703, ADAMTS7, CH17-478G19.2, SERPINF2, PLTP, CFAP90, WNT6, SEMA6A, KDM6A, CLDN6, BNIP5, RAP2C, RP11-468N14.09, STMN4, GPR50, HOXB2, GSX2, SERPINA11, MLLT1, NRAP, WWC3, FSTL1, ARSL, NHLH2,
HELT, CRB2, NELL2, ATF3, GUCA1A, OR5AW1P, CFAP276, KEL, OVGP1, NHLRC4, PCDHGA11, HPX, WNK2, QPRT, ARID3B, CNTN2, CDS1, FAM131B, AC234582.2, SPINT1, CADM3, NEUROG1, CDH3, GOLGA2P10, PLD3,
TFAP2B, PCDHB2, IER2, WFIKKN1, MAP3K8, TRAV18, ELFN1, UBE2H, KCTD8, RP11-815I9.3, KLHL13, SERTAD2, RP11-364B14.3, SSC4D, RP11-344E13.1, HES4, PHOX2B, SULT1C4, IFT140, RNFT1P3, FGB, TNFRSF10C, CNTFR, PBXIP1, ZIC1,
EFNB3, GPR160, NDNF, TFPI2, TSPAN6, CRACD, PLEKHG1, FGFBP3, HIC2, CELSR2, ADGRB2, TXNIP, HSPB8, TCN2, RCOR2, C6orf118, NCAN, NATD1, ADGRG7, GATA6, ZNF764, MEX3B, APOE, TNFRSF10B, PBX2
